# 16849555-Fournier60GeneList

Organism: Homo sapiens
Source: Harmonizome dataset GeneSigDB Published Gene Signatures
Set type: PubMedID
Association: gene-PubMedID associations by PubMedID of publication reporting gene signature
Measurement: association by data aggregation

Genes (59):
- NCAPG (non-SMC condensin I complex subunit G)
- TCF4 (transcription factor 4)
- SUCLG2 (succinate-CoA ligase GDP-forming subunit beta)
- DUSP4 (dual specificity phosphatase 4)
- AMIGO2 (adhesion molecule with Ig like domain 2)
- CKS2 (CDC28 protein kinase regulatory subunit 2)
- SRD5A1 (steroid 5 alpha-reductase 1)
- GSN (gelsolin)
- AURKA (aurora kinase A)
- EFEMP1 (EGF-like fibulin extracellular matrix protein 1)
- SERPINE2 (serpin family E member 2)
- CEP55 (centrosomal protein 55)
- DSG3 (desmoglein 3)
- TUBG1 (tubulin gamma 1)
- CDKN3 (cyclin dependent kinase inhibitor 3)
- BNIP3L (BCL2 interacting protein 3 like)
- FKBP1B (FKBP prolyl isomerase 1B)
- IGFBP2 (insulin like growth factor binding protein 2)
- SPTSSA (serine palmitoyltransferase small subunit A)
- LRP8 (LDL receptor related protein 8)
- GPNMB (glycoprotein nmb)
- RRM2 (ribonucleotide reductase regulatory subunit M2)
- RAB40B (RAB40B, member RAS oncogene family)
- ODC1 (ornithine decarboxylase 1)
- MPRIP (myosin phosphatase Rho interacting protein)
- THBS1 (thrombospondin 1)
- FOXM1 (forkhead box M1)
- TRIP13 (thyroid hormone receptor interactor 13)
- ZWILCH (zwilch kinetochore protein)
- MACROD1 (mono-ADP ribosylhydrolase 1)
- FOSL2 (FOS like 2, AP-1 transcription factor subunit)
- VRK1 (VRK serine/threonine kinase 1)
- SERPINA3 (serpin family A member 3)
- LEPR (leptin receptor)
- TNFRSF6B (TNF receptor superfamily member 6b)
- SLC20A1 (solute carrier family 20 member 1)
- ZNF277 (zinc finger protein 277)
- BBOX1 (gamma-butyrobetaine hydroxylase 1)
- MAFB (MAF bZIP transcription factor B)
- GOLPH3L (golgi phosphoprotein 3 like)
- EPHA2 (EPH receptor A2)
- PID1 (phosphotyrosine interaction domain containing 1)
- APOE (apolipoprotein E)
- DCAF10 (DDB1 and CUL4 associated factor 10)
- CEP57 (centrosomal protein 57)
- KRT10 (keratin 10)
- ASPM (assembly factor for spindle microtubules)
- SOX4 (SRY-box transcription factor 4)
- ACTB (actin beta)
- PHLDA1 (pleckstrin homology like domain family A member 1)
- FGFBP1 (fibroblast growth factor binding protein 1)
- ACTN1 (actinin alpha 1)
- EGR1 (early growth response 1)
- CRYAB (crystallin alpha B)
- CAPRIN2 (caprin family member 2)
- PPL (periplakin)
- SRCAP (Snf2 related CREBBP activator protein)
- SEPTIN10 (septin 10)
- SNORA48 (small nucleolar RNA, H/ACA box 48)

Study: PMID:16849555
Link: http://genesigdb.org/genesigdb/signaturedetail.jsp?signatureId=16849555-Fournier60GeneList
